STOX2
Homo sapiens, Harmonizome dataset Pathway Commons Protein-Protein Interactions

storkhead box 2.  (NCBI Entrez Gene Database, 56977)

Link: http://www.ncbi.nlm.nih.gov/gene/56977
Set type: interacting protein
Association: protein-protein associations from low-throughput or high-throughput protein-protein interaction data
Measurement: association by data aggregation

Genes (66):
ACACA, ADAM22, AHCYL1, AHCYL2, AHNAK, AP2A1, AP2M1, C1QBP, CPS1, CRY1, CRY2, CSNK1D, CSNK1E, CUL2, DVL2, EIF4A1, EIF5A, ELOB, FAM110A, FAM110B, FAM110C, FAM199X, FARP2, GAPVD1, GPI,
HMMR, HNRNPA1, KLHDC3, LTV1, MCC, MIF, MTA2, NACA4P, NME1, NME2P1, PCBP1, PER1, PER2, PFN1, PGK1, PKM, PPIA, PPP6R3, PRDX4, PRMT5, RAN, RASAL2, RRP12, SACK1B, SACK1D,
SACK1H, SAV1, SEC13, SEC16A, SNX22, SNX24, STK3, TAGLN2, TKT, TSR1, UNC45A, USP9X, USP9Y, VPS13B, WDR5, ZSWIM8
